microRNA set: NDUFS5
Species: Homo sapiens
Database: miEAA, NPInter precursor

microRNAs (1):
- hsa-mir-1296
